ATP-dependent chromatin remodelers
Rattus norvegicus, Reactome, Enrichment Map gene sets

Identifier: 10187237
Note: members projected from human orthologs

Genes (26):
Smarcd3, Ss18, Arid1a, Phf10, Bcl7b, Ss18l1, Brd9, Bicral, Smarcc1, Actl6a, Bcl11a, Smarcd1, Dpf3, Smarcd2, Bicra, Pbrm1, Brd7, Smarca2, Smarce1, Bcl11b, Bcl7a, Smarca4, Smarcc2, Arid1b, Smarcb1,
Actb
